Organism: Homo sapiens
Source: Enrichr library IDG Drug Targets 2022
Set type: protein targets of a drug or compound
Resource: https://drugcentral.org/

Genes (9):
- ADRA1D (adrenoceptor alpha 1D)
- ADRA2B (adrenoceptor alpha 2B)
- HTR2A (5-hydroxytryptamine receptor 2A)
- HTR2C (5-hydroxytryptamine receptor 2C)
- ADRA2C (adrenoceptor alpha 2C)
- NISCH (nischarin)
- HTR2B (5-hydroxytryptamine receptor 2B)
- ADRA1A (adrenoceptor alpha 1A)
- ADRA2A (adrenoceptor alpha 2A)

Set: Guanfacine
